HP_ABNORMALITY_OF_CYTOKINE_SECRETION
Homo sapiens, MSigDB 2026.2.Hs, Human Phenotype Ontology

Abnormality of cytokine secretion. An abnormality in the production or cellular release of a cytokine (i.e., any of the non-antibody proteins made by inflammatory leukocytes and some non-leukocytic cells that affect the behavior of other cells). [https://orcid.org/0000-0002-0736-9199]

Exact source: HP:0011113

Members (8):
- MEFV (MEFV innate immunity regulator, pyrin)
- NFKBIA (NFKB inhibitor alpha)
- OAS2 (2'-5'-oligoadenylate synthetase 2)
- PRF1 (perforin 1)
- PTPN6 (protein tyrosine phosphatase non-receptor type 6)
- STX11 (syntaxin 11)
- STXBP2 (syntaxin binding protein 2)
- UNC13D (unc-13 homolog D)
